methyltransferase regulator activity
Arabidopsis thaliana, Gene Ontology annotations

Binds to and modulates the activity of a methyltransferase.

Identifier: GO:0141107
Parent terms: is a enzyme regulator activity
Child terms with annotated genes: tRNA methyltransferase activator activity (2)
Aspect: molecular function
Evidence codes: IMP mutant phenotype

Genes annotated directly (1):
- AT1G22270 (Trm112p-like protein): enables, IMP PMID:41275609

Further genes annotated to more specific terms (1):
AT1G78190
